GO term: RNA import into nucleus
Species: Macaca mulatta
Database: Gene Ontology annotations
Description: The import of RNA from the cytoplasm to the nucleus.
Identifier: GO:0006404
Synonyms: RNA import into cell nucleus; RNA transport from cytoplasm to nucleus; RNA-nucleus import
Parent terms: is a RNA transport; is a import into nucleus
Child terms with annotated genes: snRNA import into nucleus (2)
Aspect: biological process
Evidence codes: IEA electronic annotation

Genes annotated directly (3):
- KPNB1 (karyopherin subunit beta 1): involved in, IEA
- SNUPN (snurportin 1): involved in, IEA
- TPR (translocated promoter region, nuclear basket protein): involved in, IEA

Further genes annotated to more specific terms (1):
IMP3
